Compound: oxybuprocaine
Species: Homo sapiens
Database: Probes & Drugs

Targets (22):
- AMPC: biochemical pActivity 5.85
- CYP1A2 (cytochrome P450 family 1 subfamily A member 2): biochemical pActivity 6.4
- CYP2D6 (cytochrome P450 family 2 subfamily D member 6 (gene/pseudogene)): biochemical pActivity 5.2
- HIF1A (hypoxia inducible factor 1 subunit alpha): biochemical pActivity 5.0
- HRH3 (histamine receptor H3): biochemical pActivity 5.25
- KCNH2 (potassium voltage-gated channel subfamily H member 2): biochemical pActivity 4.96
- LEF: biochemical pActivity 6.8
- PTGS1 (prostaglandin-endoperoxide synthase 1): biochemical pActivity 5.85
- RAD52 (RAD52 DNA repair protein): biochemical pActivity 4.47
- SCN10A (sodium voltage-gated channel alpha subunit 10): blocker; drug target
- SCN11A (sodium voltage-gated channel alpha subunit 11): blocker; drug target
- SCN1A (sodium voltage-gated channel alpha subunit 1): biochemical pActivity 5.54
- SCN2A (sodium voltage-gated channel alpha subunit 2): biochemical pActivity 5.54
- SCN3A (sodium voltage-gated channel alpha subunit 3): biochemical pActivity 5.54
- SCN4A (sodium voltage-gated channel alpha subunit 4): blocker; drug target
- SCN5A (sodium voltage-gated channel alpha subunit 5): blocker; drug target
- SCN7A (sodium voltage-gated channel alpha subunit 7): blocker; drug target
- SCN8A (sodium voltage-gated channel alpha subunit 8): blocker; drug target
- SCN9A (sodium voltage-gated channel alpha subunit 9): blocker; drug target
- SLC6A2 (solute carrier family 6 member 2): biochemical pActivity 5.08
- SLC6A3 (solute carrier family 6 member 3): biochemical pActivity 5.09
- TSHR (thyroid stimulating hormone receptor): biochemical pActivity 4.8
